# NCI-H520

Organism: Homo sapiens
Source: Harmonizome dataset GDSC Cell Line Gene Expression Profiles
Set type: cell line
Association: gene-cell line associations by differential expression of gene across cell lines
Measurement: gene expression by microarray

High expression (240):
DNAH9, MYH7B, RERE, ADIPOQ, MINAR1, SELE, ADRA2C, ARTN, PREB, FGF3, MORC1, EMC8, CPA2, BRD7, SMS, GABRA3, MLEC, SLC9A2, IPO13, ENTPD3, KIF3B, TOE1, GJB1, IGF1, PTPRO,
CILK1, PDE8B, ZNF148, TRPM3, PSPN, LSG1, TNKS, ERI3, KDM4A, MAML1, CHL1, GAK, SEMA3G, SEC14L5, TRAPPC12, TSPAN5, MLYCD, PTPRE, GALNT10, FGFR1, PLEKHB1, ADCY7, IQCH, MATN3, GDAP2,
TTC9, SH3BP4, S100A3, CEP112, WDR3, CXCL14, EFCC1, B3GALT2, SDK2, NXPH3, PCGF3, NSMF, NRXN3, SMYD2, DDX19A, LAMA2, TTLL7, CAVIN2, DOHH, IL13RA1, VGLL4, BTBD2, PSMD7, SOX13, RASL11B,
WIF1, SASH1, MSRB2, ZNF500, MAP2K1, ASPSCR1, GOLIM4, DPYSL3, KDM3B, ODAM, SMPX, EIPR1, MUTYH, PIPOX, CNTN5, F13A1, PLEKHJ1, AVIL, HARS1, CDR2, LSM7, VSNL1, DPH2, RLF, TBCCD1,
ZMPSTE24, SOX2, NR2E3, SNTB1, SLC1A2, REG1A, PLPBP, OR7E47P, PTPRD, PENK, SGTA, PHKB, SCAND1, POU3F2, INPPL1, MAP2K5, RAB6A, ATP6V0B, GOT2, HECTD3, PAH, FBLN2, MRPL28, GSTA4, ATP4A,
MTERF1, NFYC, MTMR2, PELI1, HDAC4, RBP1, TIMM13, UROD, ETV5, EIF4E, UCK2, RCN1, NUDT4, PRDX1, CPNE1, EIF2B5, CA6, ERMAP, MAGEA11, ASAP1-IT1, FOXN3, TXNL4B, COG4, FAF2, RAB11FIP3,
LIPC, TPD52L1, RFK, LCMT1, RIPPLY3, CHGB, SEC24C, EMP2, PTK7, PPIE, AP2B1, DYNC1I1, MMACHC, SLC7A6, FRAS1, SDC1, GPRC5B, PSMD2, CRYBG1, TERF1, KITLG, SYN2, PHGDH, LSM1, AKR1A1,
FBXO21, ARHGAP32, HOMER2, SPOP, CES1, DDX52, CST1, WASHC3, NDUFAF1, SRSF9, TUBB2B, KCND2, EIF4EBP1, FOXA2, TCF4, RUNX1, SGPL1, BRF2, PSTPIP2, UNC93A, KCNJ10, ABHD2, PATJ, GGH, PTH2R,
MYCL, GCNT1, ZFHX3, NDUFS5, GTF2F1, PAPSS1, TRIT1, PDPK1, LAMC1, KLHL25, ING4, HAO1, KEAP1, SLTM, PTH, DNAJC16, NDE1, TMPRSS15, TRIM52, NRCAM, NXPE3, COX4I1, UPF3B, RTF1, OPRD1,
SETD6, ZNF358, CADPS, BMX, FRY, STK38L, DVL3, SORL1, AJAP1, RNFT2, PGAP1, CLIC5, RNF43, PFN2, ACAA2

Low expression (165):
MIA2, NTS, RSPH14, SNX5, USP27X, SULF1, NOS1, PGGHG, IGF1R, PLTP, VCPIP1, CSNK1A1, ARL4D, KLF6, FHL2, TCP11L1, JCHAIN, CRYGC, SLC16A5, RPAIN, SYDE1, CACNA1A, TPM2, TIMP1, ZNF345,
FANCE, SIM1, LOX, NPHS2, CDON, DOK4, NXT1, CNMD, PTPN21, HAB1, AP3B1, SNRPB2, CACNA1C, ADAMTSL4, CYP2A6, ELK3, STAT6, CRHR2, RPP38, IL36R, SLC12A4, F5, TRNAU1AP, ZNF528, AFAP1,
PSG2, DCHS2, CXCR3, RRAS, SLC25A40, FAS, PDGFRL, IL26, GTPBP2, UPK2, IER5, SNAI2, CD58, TPMT, CHST4, RARA, TRHDE, EFNA2, ARFRP1, CGA, PSG4, PPARA, ST8SIA4, PDE8A, LRRTM4,
PCDHGB6, JPH3, CCT5, GOLT1B, CARD10, IL12RB1, ANKLE2, MRPL39, LPIN2, MRPS18C, DIAPH2-AS1, SERPINB8, KCNQ3, TOR1A, GINS1, HCN2, ZNF350, RGS11, TMEM140, BIN1, HS6ST1, TUBB, ZFP36L2, SPMAP2, TTF2,
SEC23A, LRCH1, ACTN3, KSR1, ZNF93, BCL2, DLC1, NR1I3, CHI3L1, RGS10, DYRK3, MTHFD1, S100A10, ESR1, KCNIP4, DUSP2, IKZF1, CNN1, NPY5R, AQP3, LINC02249, BST1, CFHR5, MGC4859, CTAG2,
HMGN1, SNAI1, EPS15P1, GIMAP6, OSBPL3, ITGB7, RP2, TRIM22, AP4M1, FCGR2C, ZNF134, KRT14, IL12B, MYBPC2, ELF4, TNXB, VTCN1, CCL25, TPPP, MPL, S1PR5, IDH3A, NPY1R, ZNF137P, CDCA4,
CDC16, DOK3, LOC644450, SCN1A, SOX15, FXYD5, TEX11, ZNF133, RALB, SULT2A1, RGS17, SPATA2, CTRC, ARHGAP29, NRAP
